Organism: Homo sapiens
Source: ChEA3 tissue library, lymphatic
Content: genes co-expressed with the factor in samples of this tissue

Co-expressed genes (300):
EN1, HMGCLL1, HSPB2, PLA2G5, HSPB2-C11orf52, CNN1, DBNDD2, ATP1A2, PDLIM3, FXYD1, HOXC12, NXPH3, TMEM35A, CASQ2, DES, PHYHIP, TPM2, OSR2, RASL12, MFAP4, HOXC10, DSTN, CFD, GSC, DAB1,
SH3BGR, KLF4, CSRP1, TMOD1, TCEAL1, OXGR1, RP11-481H12.1, SGCA, GSTA3, RIPPLY2, PPP1R14A, CRYAB, CRTAP, SELENOM, ACTG2, COPZ2, RRAD, TPPP3, ACTA2, NTN1, DCAF12L2, PLAC9, LHFPL6, HAPLN2, EDIL3,
ANKRD29, PNCK, GSTM5, MAOB, ATF3, CLEC3B, NPAS4, GLT8D2, NRN1, CTSK, HSPB8, RPL9P31, SELENOW, IGFBP6, DOK5, AC092718.1, ANGPTL1, HR, PLN, JPH2, HEY2, SOD3, ANGPTL5, PRELP, SBSPON,
IL33, C1orf54, MUSTN1, LGALS3, TUBAL3, ARL2, TENT5B, MXRA8, FMOD, APCDD1, PDZRN4, SMIM10, LNP1, CCN5, RERG, CCDC3, TCEAL4, CAP2, RAB9B, LMOD1, CXCL2, KCNMB1, RPE65, EGR1, GNAL,
TCEAL3, C1QTNF2, VEGFB, SCARA5, RBM24, PI16, NEXN, HOXC6, MFAP5, ECM2, IRAG1, DNAJB5, MYLK, ACKR3, SORBS1, HIGD1AP11, KCNS2, CXCL14, SFRP1, DTNA, FILIP1L, CCL8, TCEAL7, SLC26A10P, FAM180B,
SPEG, MYOC, MSRB3, PTGIS, FUNDC2, PLA2G4A, CPE, COX7A1, SCARA3, OGN, APOLD1, LDAF1, BCL2L2, RP11-309L24.6, HNMT, CFL2, RAMP2, MYLKP1, TGFB3, CPXM2, HSPB3, NTRK3, NENF, PDGFRL, THBS4,
EFEMP2, S100A13, RP5-1052I5.2, PALM, PODN, ADAM33, ITGB1BP1, TAGLN, FZD7, NDN, NBL1, HRCT1, SMOC2, SHOX2, FABP3, MYOCD, ATP5PO, TMEM47, SERTAD1, XG, AOC3, ALDH1A2, PLA1A, C1QTNF7, MRPL33,
SYNDIG1, HMGB3P10, PPP1R12B, SELP, ATP5ME, NDUFS4, HSPB7, ENTREP1, ID4, SGCE, DPT, MGP, DPYSL3, TPM1, ITIH5, PARM1, PDE1A, SCRG1, P2RX6P, GAS1, SCN3B, HOXC9, RAMP3, TNXB, PDZRN3,
OLFML3, MEOX2, SMARCD3, BAG2, COXFA4, LYRM1, PTGS2, GGTA1P, RP11-169D4.3, ARLN, MYL9, PLCXD3, ESD, DBX2, RXRG, HPSE2, OMD, AQP1, FOXP2, SH3BGRL, RP11-136C24.3, GASK1A, SLC25A4, TRPC4, RP11-834C11.12,
CYBRD1, DNAJC18, PRKAA2, STXBP6, CETN2, SBDS, CKMT2, PGM5, ANO1, GPC3, GAS6, TMEM252, BMERB1, TBX5, MGST3, MMP28, SNCG, THBD, RAPGEF4, GADD45B, NDUFS5, NDNF, OLFML1, GALNT13, ACKR4,
CDK15, CLIC2, PDGFC, RPL7P19, HTR2A, PALLD, FHL1, ADH5, SLMAP, MYH11, SLC1A7, ADGRL3, LMX1A, PCDHB7, RADIL, TAMALIN, SCUBE3, SNCAIP, NMNAT2, KLF9, CDC37L1, NPTN, RSPO3, CCN3, KLF11,
FHL2, IL17B, NR4A1, INMT, CHRDL1, CSRP2, CZIB, SYNPO2, CSDC2, RCAN2, LGALSL, KANK2, SGCD, PLCB4, NIPSNAP2, RNF180, RBPMS, AC003682.17, MSTN, RRAS, ABCA10, CDON, GINM1, PLPP3, ASB5

Transcription factor: DMRT3 (doublesex and mab-3 related transcription factor 3)
